CHD1 (chromodomain helicase DNA binding protein 1) (part 5 of 6)
Homo sapiens, GTRD 20.06

Method: at least one ChIP-seq meta-cluster of the factor in the promoter, -1000 to +100 bp from the transcription start site

Bound genes, continued:
NDUFA6, NDUFA6-DT, NDUFA7, NDUFA9, NDUFAB1, NDUFAF1, NDUFAF2, NDUFAF3, NDUFAF4, NDUFAF5, NDUFAF6, NDUFAF7, NDUFAF8, NDUFB1, NDUFB10, NDUFB11, NDUFB2, NDUFB2-AS1, NDUFB3, NDUFB5, NDUFB6, NDUFB7, NDUFB8, NDUFB9, NDUFC1,
NDUFC2, NDUFC2-KCTD14, NDUFS1, NDUFS2, NDUFS3, NDUFS4, NDUFS5, NDUFS5P1, NDUFS6, NDUFS7, NDUFS8, NDUFV1, NDUFV1-DT, NDUFV2, NDUFV2-AS1, NDUFV3, NEAT1, NEBL, NECAB1, NECAB3, NECAP1, NECAP2, NECTIN1, NECTIN2, NECTIN3,
NEDD1, NEDD4, NEDD4L, NEDD8, NEDD8-MDP1, NEDD9, NEFM, NEGR1, NEIL1, NEIL2, NEK1, NEK11, NEK2, NEK2-DT, NEK4, NEK5, NEK6, NEK7, NEK8, NEK9, NELFA, NELFB, NELFCD, NELFE, NELL2,
NEMF, NEMP1, NEMP2, NEMP2-DT, NEO1, NEPRO-AS1, NES, NET1, NETO1, NETO2, NEU1, NEU4, NEURL1, NEURL2, NEURL3, NEURL4, NEUROD1, NEUROG2-AS1, NEXN, NEXN-AS1, NF1, NF1P6, NF2, NFASC, NFAT5,
NFATC1, NFATC2, NFATC2IP, NFATC3, NFATC4, NFE2, NFE2L1, NFE2L1-DT, NFE2L2, NFIA, NFIB, NFIB-AS1, NFIC, NFIL3, NFIX, NFKB1, NFKB2, NFKBIA, NFKBIB, NFKBID, NFKBIE, NFKBIL1, NFKBIZ, NFRKB, NFS1,
NFU1, NFX1, NFXL1, NFYA, NFYB, NFYC, NGDN, NGEF, NGF, NGFR, NGLY1, NGRN, NHEJ1, NHERF1, NHLRC2, NHLRC3, NHP2, NHS, NHSL1, NHSL3, NIBAN2, NIBAN3, NICN1, NID1, NID2,
NIF3L1, NIFK, NIFK-AS1, NIFKP5, NIN, NINJ1, NINJ2-AS1, NIP7, NIPA1, NIPA2, NIPAL1, NIPAL2, NIPAL4, NIPBL, NIPSNAP2, NIPSNAP3A, NISCH, NIT1, NIT2, NKAIN1, NKAIN2, NKAIN4, NKAP, NKAPD1, NKAPP1,
NKILA, NKIRAS1, NKIRAS2, NKPD1, NKRF, NKTR, NKX1-2, NKX2-1, NKX2-6, NKX3-1, NKX6-1, NKX6-2, NLGN1, NLGN1-AS1, NLGN2, NLGN4Y, NLK, NLN, NLRC5, NLRP12, NLRP7, NLRX1, NMB, NMBR, NMD3,
NME1, NME1-NME2, NME2, NME3, NME4, NME6, NME7, NME9, NMI, NMNAT1, NMNAT2, NMRAL1, NMRK1, NMRK2, NMT1, NMT2, NMU, NNMT, NOA1, NOB1, NOC2L, NOC4L, NOCT, NOD1, NODAL,
NOG, NOL11, NOL12, NOL3, NOL4, NOL4L, NOL6, NOL7, NOL8, NOL9, NOLC1, NOM1, NONO, NOP10, NOP14, NOP16, NOP2, NOP35P1, NOP53, NOP56, NOP58, NOP9, NOPCHAP1, NORAD, NOS1AP,
NOS3, NOSIP, NOTCH1, NOTCH2NLA, NOTCH3, NOTO, NOTUM, NOVA1, NOVA1-DT, NOX4, NOX5, NOXA1, NOXO1, NPAS1, NPAS2, NPAT, NPB, NPC1, NPC2, NPDC1, NPFF, NPFFR1, NPHP3, NPHP3-AS1, NPHS2,
NPIPB2, NPL, NPLOC4, NPM1, NPM2, NPM3, NPNT, NPR1, NPR2, NPR3, NPRL2, NPRL3, NPTN, NPTX1, NPW, NPY1R, NPY6R, NQO1, NQO1-AS1, NQO1-DT, NQO2, NQO2-AS1, NR0B2, NR1D2, NR1H2,
NR1H3, NR2C1, NR2C2, NR2C2AP, NR2E1, NR2F1, NR2F1-AS1, NR2F2, NR2F2-AS1, NR2F6, NR3C1, NR3C2, NR4A1, NR4A2, NR4A3, NR5A2, NR6A1, NRAD1, NRARP, NRAS, NRAV, NRBP1, NRBP2, NRCAM, NRDC,
NRDE2, NREP, NRF1, NRG1, NRG2, NRG3, NRG4, NRIP1, NRIP3, NRIP3-DT, NRK, NRL, NRN1, NRP1, NRP2, NRROS, NRSN2, NRSN2-AS1, NRXN1, NRXN1-DT, NRXN2, NSA2, NSD1, NSD2, NSD3,
NSDHL, NSFL1C, NSL1, NSMAF, NSMCE1, NSMCE1-DT, NSMCE2, NSMCE3, NSMCE4A, NSRP1, NSUN2, NSUN3, NSUN4, NSUN5, NSUN6, NSUN7, NT5C, NT5C3A, NT5DC1, NT5DC2, NT5DC3, NT5DC4, NT5E, NT5M, NTAQ1,
NTM, NTMT1, NTN4, NTNG1, NTPCR, NTRK2, NTRK3, NTSR1, NUAK1, NUBP1, NUBP2, NUBPL, NUCB1, NUCB2, NUCKS1, NUCLEOLIN, NUDC, NUDCD1, NUDCD2, NUDCD3, NUDT1, NUDT12, NUDT13, NUDT15, NUDT16,
NUDT16-DT, NUDT16L1, NUDT17, NUDT19P5, NUDT21, NUDT22, NUDT3, NUDT4, NUDT5, NUDT6, NUDT8, NUDT9, NUF2, NUFIP2, NUMA1, NUMBL, NUP107, NUP133, NUP153, NUP155, NUP160, NUP188, NUP205, NUP210, NUP214,
NUP35, NUP37, NUP43, NUP50, NUP50-DT, NUP54, NUP62, NUP85, NUP88, NUP93, NUP93-DT, NUP98, NUS1, NUSAP1, NUTF2, NUTM1, NUTM2A-AS1, NVL, NXF1, NXNL2, NXPH1, NXT1, OAF, OARD1, OAS3,
OASL, OASL2P, OAT, OAZ1, OAZ2, OAZ3, OBI1, OBSL1, OCEL1, OCIAD1, OCIAD2, OCLN, OCRL, ODAD1, ODAD2, ODAD3, ODAD4, ODC1, ODF1, ODF2, ODF2L, ODR4, OFD1, OFD1P17, OGA,
OGDH, OGFOD1, OGFOD2, OGFOD3, OGFR, OGFR-AS1, OGFRL1, OGG1, OGN, OGT, OIP5, OLA1, OLAH, OLFM1, OLFM2, OLFM3, OLFML2A, OLFML2B, OLFML3, OLIG1, OLIG3, OLMALINC, OMD, OOEP, OPA1,
OPCML, OPHN1, OPLAH, OPN3, OPRK1, OPRL1, OPRM1, OPTN, OR10J4, OR11A1, OR14A16, OR52A4P, OR5B10P, OR7E14P, OR7E91P, OR8G5, ORAI1, ORAI3, ORC1, ORC2, ORC3, ORC4, ORC5, ORC6, ORMDL1,
ORMDL2, ORMDL3, OS9, OSBP, OSBP2, OSBPL10, OSBPL10-AS1, OSBPL11, OSBPL1A, OSBPL3, OSBPL5, OSBPL6, OSBPL7, OSBPL8, OSBPL9, OSCAR, OSER1, OSER1-DT, OSGEP, OSGEPL1, OSGEPL1-AS1, OSGIN2, OSMR, OSR1, OSR2,
OST4, OSTC, OSTF1, OSTM1, OTOP1, OTOP2, OTUB1, OTUD1, OTUD3, OTUD4, OTUD5, OTUD6B, OTUD6B-AS1, OTUD7B, OTULIN, OTULIN-DT, OTX1, OTX2, OVOL2, OXA1L, OXA1L-DT, OXLD1, OXNAD1, OXR1, OXSM,
OXSR1, P2RX2, P2RX4, P2RX5, P2RX6, P2RY11, P2RY2, P3H1, P3H2, P3H2-AS1, P3H3, P3H4, P4HA1, P4HA2, P4HB, P4HTM, PA2G4, PAAF1, PABIR1, PABPC1, PABPC1L, PABPC4, PABPC4-AS1, PABPC4L, PABPN1,
PACRG, PACS1, PACS2, PACSIN1, PACSIN2, PACSIN3, PAF1, PAFAH1B1, PAFAH1B2, PAFAH1B3, PAFAH2, PAGE4P1, PAGR1, PAH, PAICS, PAIP1, PAIP2, PAIP2B, PAK1, PAK1IP1, PALB2, PALLD, PALM2, PALM2AKAP2, PALMD,
PALS1, PALS2, PAM, PAM16, PAMR1, PAN2, PAN3, PANK1, PANK1-AS1, PANK2, PANK3, PANO1, PANX1, PAOX, PAPLN, PAPOLA, PAPOLG, PAPPA, PAPSS1, PAPSS2, PAQR3, PAQR4, PAQR8, PAQR9, PAQR9-AS1,
PARAIL, PARD3, PARD3B, PARD6A, PARD6B, PARD6G, PARG, PARGP1, PARK7, PARL, PARM1, PARN, PARP1, PARP10, PARP12, PARP14, PARP15, PARP16, PARP2, PARP3, PARP4, PARP6, PARP8, PARP9, PARPBP,
PART1, PARVA, PARVB, PARVG, PASK, PATJ, PATL1, PATL1-DT, PATL2, PATZ1, PAWR, PAWRP1, PAX1, PAX2, PAX3, PAX5, PAX6, PAX7, PAX8, PAX8-AS1, PAX9, PAXBP1, PAXBP1-AS1, PAXIP1, PAXIP1-DT,
PBLD, PBRM1, PBX1, PBX1-AS1, PBX2, PBX3, PBXIP1, PC, PCAT4, PCAT7, PCBD1, PCBD2, PCBP1, PCBP1-AS1, PCBP2, PCBP3, PCBP4, PCCA, PCCB, PCDH1, PCDH10-DT, PCDH12, PCDH15, PCDH18, PCDH20,
PCDH7, PCDH9, PCDHA10, PCDHA13, PCDHA4, PCDHAC1, PCDHB2, PCDHB9, PCDHGA10, PCDHGB1, PCDHGC4, PCDHGC5, PCED1B, PCF11, PCGF1, PCGF2, PCGF5, PCGF6, PCID2, PCIF1, PCK2, PCLAF, PCM1, PCMT1, PCMTD1,
PCMTD2, PCNA, PCNP, PCNT, PCNX1, PCNX2, PCNX3, PCNX4, PCNX4-DT, PCOLCE, PCOLCE-AS1, PCOLCE2, PCOTH, PCSK1, PCSK4, PCSK6, PCSK7, PCTP, PCYOX1, PCYOX1L, PCYT1A, PCYT1B, PCYT2, PDAP1, PDCD10,
PDCD11, PDCD2, PDCD2L, PDCD4, PDCD5, PDCD6, PDCD6IP, PDCD6IPP2, PDCD7, PDCL3, PDE11A, PDE1B, PDE1C, PDE2A, PDE2A-AS1, PDE3A, PDE3B, PDE4A, PDE4B, PDE4C, PDE4D, PDE4D-AS1, PDE4DIP, PDE5A, PDE6D,
PDE7A, PDE7B, PDE7B-AS1, PDE8A, PDE9A, PDF, PDGFA, PDGFA-DT, PDGFB, PDGFC, PDGFD, PDGFRA, PDGFRB, PDHA2, PDHX, PDIA3, PDIA4, PDIA5, PDIA6, PDIK1L, PDK1, PDK2, PDK3, PDLIM2, PDLIM5,
PDLIM7, PDP1, PDPK1, PDPN, PDS5A, PDS5B, PDSS1, PDSS2, PDXDC1, PDXDC2P, PDXDC2P-NPIPB14P, PDXK, PDXP, PDXP-DT, PDYN-AS1, PDZD11, PDZD2, PDZD7, PDZD8, PDZD9, PEAK1, PEBP1, PEBP4, PECR, PEDS1,
PEDS1-UBE2V1, PEG10, PELI1, PELI2, PELI3, PELO-AS1, PELP1, PELP1-DT, PEMT, PENK, PENK-AS1, PEPD, PER1, PER2, PERP, PET100, PET117, PEX1, PEX10, PEX11B, PEX11G, PEX12, PEX13, PEX14, PEX16,
PEX19, PEX2, PEX26, PEX3, PEX39, PEX5, PEX6, PEX7, PFAS, PFDN1, PFDN2, PFDN4, PFDN5, PFDN6, PFKFB2, PFKFB3, PFKFB3-AS1, PFKFB4, PFKL, PFKM, PFKP, PFN1, PFN2, PFN4, PGAM1,
PGAM1P5, PGAM5, PGAP1, PGAP2, PGAP3, PGAP4, PGAP6, PGBD1, PGBD2, PGBD4, PGBD5, PGD, PGGHG, PGGT1B, PGLS, PGLS-DT, PGM1, PGM2, PGM2L1, PGM3, PGM5P2, PGM5P3-AS1, PGP, PGPEP1, PGR,
PGRMC1, PGRMC2, PGS1, PHACTR1, PHACTR2, PHACTR4, PHAX, PHB2, PHC1, PHC2, PHC3, PHETA1, PHETA2, PHF1, PHF10, PHF11, PHF12, PHF13, PHF14, PHF19, PHF2, PHF20, PHF20L1, PHF21A, PHF21B,
PHF23, PHF3, PHF5A, PHF6, PHF7, PHF8, PHIP, PHKA2, PHKB, PHKG2, PHLDA1, PHLDA1-AS1, PHLDA2, PHLDA3, PHLDB1, PHLDB2, PHLPP1, PHLPP2, PHOSPHO1, PHOSPHO2, PHPT1, PHRF1, PHTF1, PHTF2, PHYH,
PHYHIP, PHYHIPL, PHYKPL, PI16, PI4K2A, PI4KA, PI4KB, PIANP, PIAS1, PIAS2, PIAS3, PIAS4, PIBF1, PICALM, PICART1, PICK1, PIDD1, PIERCE1, PIERCE2, PIEZO1, PIEZO2, PIF1, PIGA, PIGB, PIGBOS1,
PIGC, PIGG, PIGH, PIGK, PIGL, PIGM, PIGN, PIGO, PIGO-AS1, PIGP, PIGQ, PIGT, PIGU, PIGV, PIGW, PIGX, PIGY, PIGZ, PIH1D1, PIH1D2, PIK3AP1, PIK3C2A, PIK3C2B, PIK3C3, PIK3CA,
PIK3CA-DT, PIK3CB, PIK3IP1, PIK3R1, PIK3R2, PIK3R3, PIK3R4, PIK3R5, PIKFYVE, PILRA, PIM1, PIM2, PIM3, PIMREG, PIN1, PIN1-DT, PIN4, PINK1, PINK1-AS, PINLYP, PIP4K2A, PIP4K2B, PIP4K2C, PIP4P1, PIP4P2,
PIP5K1A, PIP5K1B, PIP5K1C, PIP5KL1, PIPOX, PISD, PITHD1, PITPNA, PITPNA-AS1, PITPNB, PITPNC1, PITPNM1, PITPNM2, PITPNM3, PITX1, PITX1-AS1, PITX2, PIWIL4, PJA2, PJVK, PKD1L1, PKD1L2, PKD1P6, PKD2, PKD2L2,
PKDCC, PKDREJ, PKHD1L1, PKIA, PKIB, PKIG, PKLR, PKM, PKMYT1, PKN1, PKN2, PKN2-AS1, PKNOX1, PKNOX2, PKNOX2-DT, PKP2, PKP3, PKP4, PLA2G12A, PLA2G1B, PLA2G2A, PLA2G4C, PLA2G4D, PLA2G4E-AS1, PLA2G6,
PLA2G7, PLAA, PLAAT1, PLAAT3, PLAAT5, PLAC8, PLAC9, PLAC9P1, PLAG1, PLAGL1, PLAGL2, PLAU, PLAUR, PLBD1, PLBD1-AS1, PLBD2, PLCB2, PLCB3, PLCB4, PLCD1, PLCD3, PLCG1, PLCG1-AS1, PLCL1, PLCXD1,
PLCXD2, PLCXD3, PLCZ1, PLD1, PLD2, PLD3, PLD5, PLEC, PLEKHA1, PLEKHA2, PLEKHA3, PLEKHA4, PLEKHA5, PLEKHA6, PLEKHA7, PLEKHA8, PLEKHA8P1, PLEKHB1, PLEKHB2, PLEKHD1, PLEKHF1, PLEKHF2, PLEKHG1, PLEKHG2, PLEKHG3,
PLEKHG4, PLEKHG4B, PLEKHG5, PLEKHH1, PLEKHH2, PLEKHH3, PLEKHJ1, PLEKHM1, PLEKHM1P1, PLEKHM2, PLEKHM3, PLEKHN1, PLEKHO1, PLEKHO2, PLGRKT, PLIN2, PLIN3, PLK1, PLK2, PLK3, PLK4, PLK5, PLLP, PLOD1, PLOD2,
PLOD3, PLPBP, PLPP2, PLPP3, PLPP5, PLPP6, PLPPR1, PLPPR2, PLPPR5, PLRG1, PLS1, PLSCR1, PLSCR2, PLSCR3, PLSCR4, PLTP, PLXDC1, PLXDC2, PLXNA2, PLXNA3, PLXNA4, PLXNB1, PLXNC1, PLXND1, PMAIP1,
PMEL, PMEPA1, PML, PMM1, PMP22, PMPCA, PMPCB, PMS1, PMS2, PMS2P3, PMS2P4, PMVK, PNCK, PNISR, PNKD, PNKP, PNMA1, PNMA2, PNMA8A, PNMA8B, PNMT, PNN, PNN-AS1, PNO1, PNP,
PNPLA1, PNPLA2, PNPLA3, PNPLA5, PNPLA6, PNPLA7, PNPLA8, PNRC1, PNRC1-DT, PNRC2, POC5, PODNL1, PODXL, POFUT1, POFUT2, POFUT3, POFUT4, POGK, POGLUT1, POGLUT2, POGZ, POLA2, POLB, POLD1, POLD2,
POLD3, POLD4, POLDIP2, POLDIP3, POLE, POLE2, POLE3, POLE4, POLG, POLG-DT, POLG2, POLH, POLI, POLK, POLL, POLM, POLQ, POLR1A, POLR1B, POLR1C, POLR1E, POLR1F, POLR1G, POLR1H, POLR1HASP,
POLR2B, POLR2C, POLR2D, POLR2F, POLR2G, POLR2H, POLR2I, POLR2J3-UPK3BL2, POLR2J4, POLR2K, POLR2L, POLR2M, POLR3A, POLR3B, POLR3C, POLR3D, POLR3E, POLR3G, POLR3GL, POLR3H, POLR3K, POM121, POM121C, POMGNT1, POMGNT2,
POMP, POMT1, POMT2, POMZP3, PON1, PON2, POP1, POP4, POP5, POP7, POPDC1, POPDC1-AS1, POPDC3, POR, PORCN, POT1, POU2AF3, POU2F1, POU2F2, POU3F1, POU3F2, POU4F2, POU4F3, POU6F1, PPA1,
PPA2, PPAN, PPAN-P2RY11, PPARA, PPARD, PPARG, PPAT, PPCDC, PPCS, PPDPF, PPFIA1, PPFIA2, PPFIA2-AS2, PPFIA3, PPFIA4, PPFIBP1, PPFIBP2, PPHLN1, PPIA, PPIAP46, PPIAP68, PPIB, PPIC, PPID, PPIEL,
PPIF, PPIG, PPIH, PPIL2, PPIL3, PPIL4, PPIL6, PPIP5K2, PPM1A, PPM1B, PPM1D, PPM1E, PPM1F, PPM1G, PPM1H, PPM1K, PPM1K-DT, PPM1L, PPM1N, PPME1, PPOX, PPP1CA, PPP1CB, PPP1CC, PPP1R10,
PPP1R11, PPP1R12A, PPP1R12A-AS1, PPP1R12B, PPP1R12C, PPP1R13B, PPP1R13B-DT, PPP1R13L, PPP1R14B, PPP1R14B-AS1, PPP1R14D, PPP1R15A, PPP1R15B, PPP1R16A, PPP1R16B, PPP1R18, PPP1R1A, PPP1R1B, PPP1R2, PPP1R21, PPP1R26, PPP1R26-AS1, PPP1R2B, PPP1R35, PPP1R35-AS1,
PPP1R37, PPP1R3B, PPP1R3C, PPP1R3D, PPP1R3E, PPP1R3F, PPP1R42, PPP1R7, PPP1R8, PPP1R9A, PPP1R9B, PPP2CA, PPP2R1A, PPP2R1B, PPP2R2A, PPP2R2B, PPP2R2C, PPP2R2D, PPP2R3B, PPP2R3C, PPP2R5A, PPP2R5B, PPP2R5C, PPP2R5D, PPP2R5E,
PPP3CA, PPP3CA-DT, PPP3CB, PPP3CB-AS1, PPP3CC, PPP3R1, PPP4C, PPP4R1, PPP4R2, PPP4R3A, PPP4R3B, PPP4R3B-DT, PPP4R4, PPP5C, PPP5D1P, PPP6C, PPP6R1, PPP6R2, PPP6R3, PPRC1, PPT1, PPT2, PPT2-EGFL8, PPWD1, PQBP1,
PRAC1, PRAC2, PRADC1, PRAME, PRAME-AS, PRANCR, PRC1, PRCC, PRCD, PRCP, PRDM1, PRDM10, PRDM10-DT, PRDM11, PRDM12, PRDM14, PRDM15, PRDM2, PRDM4, PRDM5, PRDM6, PRDM6-AS1, PRDM8-AS1, PRDX1, PRDX2,
PRDX3, PRDX4, PRDX5, PRDX6, PREB, PRECSIT, PRELID1, PRELID2, PRELID3A, PRELID3BP5, PREPL, PREX1, PREX2, PRH1, PRH1-PRR4, PRICKLE1, PRICKLE2, PRICKLE2-DT, PRICKLE3, PRIM1, PRIM2, PRIMA1, PRIMPOL, PRKAA1, PRKAB1,
PRKAB1-AS1, PRKAB2, PRKACA, PRKACB, PRKAG1, PRKAG2, PRKAR1A, PRKAR1B, PRKAR2A, PRKAR2A-AS1, PRKCA, PRKCB, PRKCD, PRKCE, PRKCH, PRKCI, PRKCQ, PRKCQ-AS1, PRKCSH, PRKCZ, PRKCZ-DT, PRKD1, PRKD2, PRKD3, PRKD3-DT,
PRKDC, PRKG1, PRKG1-AS1, PRKN, PRKRA, PRKRIP1, PRKY, PRLHR, PRLR, PRMT1, PRMT2, PRMT2IP, PRMT3, PRMT5, PRMT5-DT, PRMT7, PRMT9, PRNP, PRO1804, PROC, PROCA1, PRODH2, PRODHLP, PROK2, PROKR1,
PROM1, PRORP, PRORSD1P, PROS1, PROSER1, PROSER3, PROX1, PROX1-AS1, PRP4K, PRPF18, PRPF19, PRPF31, PRPF38A, PRPF38B, PRPF39-DT, PRPF4, PRPF40A, PRPF40B, PRPF8, PRPH, PRPS1, PRPS2, PRPSAP1, PRPSAP2, PRR11,
PRR12, PRR13, PRR14, PRR15, PRR16, PRR18, PRR19, PRR27, PRR29, PRR29-AS1, PRR3, PRR4, PRR5L, PRR7, PRRC1, PRRC2A, PRRC2B, PRRC2C, PRRG2, PRRG3, PRRT1, PRRT2, PRRT3, PRRX1, PRRX2,
PRSS16, PRSS2, PRSS23, PRSS35, PRSS55, PRTFDC1, PRTG, PRUNE1, PRUNE2, PRX, PRXL2A, PRXL2B, PRXL2C, PSAT1, PSCA, PSD, PSD2, PSD3, PSEN1, PSEN2, PSENEN, PSIP1, PSKH1, PSMA1, PSMA2,
PSMA3, PSMA3-AS1, PSMA4, PSMA5, PSMA6, PSMA7, PSMA8, PSMB1, PSMB10, PSMB2, PSMB3, PSMB4, PSMB5, PSMB6, PSMB7, PSMB8, PSMB8-AS1, PSMB9, PSMC1, PSMC2, PSMC3, PSMC3IP, PSMC4, PSMC5, PSMC6,
PSMD10, PSMD11, PSMD12, PSMD13, PSMD14, PSMD14-DT, PSMD2, PSMD3, PSMD4, PSMD5, PSMD6, PSMD7, PSMD7-DT, PSMD8, PSMD9, PSME1, PSME2, PSME3, PSME3IP1, PSME4, PSMF1, PSMG1, PSMG2, PSMG3, PSMG3-AS1,
PSMG4, PSORS1C1, PSPC1, PSPH, PSRC1, PSTK, PTAR1, PTBP1, PTBP2, PTBP3, PTCD1, PTCD2, PTCD3, PTCH1, PTCH2, PTDSS1, PTDSS2, PTEN, PTENP1, PTENP1-AS, PTGDR, PTGER2, PTGER4, PTGES2, PTGES2-DT,
PTGES3, PTGES3L, PTGES3L-AARSD1, PTGFR, PTGFRN, PTGIS, PTGR1, PTGR2, PTGR3, PTGS1, PTGS2, PTH1R, PTHLH, PTK2, PTK2B, PTK6, PTK7, PTMA, PTMS, PTOV1, PTOV1-AS1, PTP4A1, PTP4A2, PTPA, PTPMT1,
PTPN11, PTPN12, PTPN13, PTPN14, PTPN18, PTPN2, PTPN21, PTPN23, PTPN23-DT, PTPN4, PTPN5, PTPN6, PTPN7, PTPN9, PTPRA, PTPRD, PTPRD-AS1, PTPRD-DT, PTPRF, PTPRG, PTPRG-AS1, PTPRK, PTPRM, PTPRN, PTPRO,
PTPRR, PTPRS, PTPRU, PTPRZ1, PTRH1, PTRH2, PTRHD1, PTTG1IP, PUF60, PUM2, PUM3, PURA, PURB, PURG, PURPL, PUS1, PUS10, PUS3, PUS7, PUS7L, PUSL1, PVALB, PVR, PVT1, PWP1,
PWWP2A, PWWP3A, PXDC1, PXDN, PXK, PXMP2, PXN, PXN-AS1, PXT1, PYCARD, PYCARD-AS1, PYCR1, PYCR2, PYCR3, PYGB, PYGL, PYGM, PYGO1, PYGO2, PYM1, PYROXD1, PYROXD2, QARS1, QDPR, QKI,
QNG1, QPCT, QPCTL, QRFP, QRFPR, QRICH1, QRSL1, QSER1, QSOX1, QSOX2, QTGAL, QTMAN, QTMAN-AS1, QTRT1, QTRT2, R3HCC1, R3HCC1L, R3HDM1, R3HDM2, R3HDM2-DT, RAB10, RAB11A, RAB11B, RAB11B-AS1, RAB11FIP2,
RAB11FIP3, RAB11FIP4, RAB11FIP5, RAB12, RAB13, RAB14, RAB15, RAB17, RAB17-DT, RAB18, RAB19, RAB1A, RAB1B, RAB20, RAB21, RAB22A, RAB23, RAB24, RAB25, RAB26, RAB27A, RAB27B, RAB28, RAB29, RAB2A,
RAB2B, RAB30, RAB30-DT, RAB31, RAB32, RAB33A, RAB33B, RAB33B-AS1, RAB34, RAB35, RAB35-AS1, RAB36, RAB37, RAB3A, RAB3D, RAB3GAP1, RAB3GAP2, RAB3IL1, RAB3IP, RAB3IP-DT, RAB40B, RAB40C, RAB44, RAB4A-AS1, RAB4B,
RAB5A, RAB5B, RAB5C, RAB5IF, RAB6A, RAB6C, RAB6D, RAB7A, RAB8A, RAB8B, RAB9A, RABAC1, RABEP1, RABEP2, RABEPK, RABGAP1, RABGAP1L, RABGAP1L-DT, RABGEF1, RABGGTA, RABGGTB, RABIF, RABL3, RABL6, RAC3,
RACK1, RAD1, RAD17, RAD21, RAD21-AS1, RAD21L1, RAD23A, RAD23B, RAD23BP3, RAD50, RAD51, RAD51-AS1, RAD51AP1, RAD51D, RAD52, RAD54B, RAD54L, RAD9A, RAD9B, RAE1, RAET1E-AS1, RAET1K, RAF1, RAG1, RAG2,
RAI1, RAI14, RALA, RALB, RALBP1, RALGAPA1, RALGAPB, RALGDS, RALGPS2, RALY, RALYL, RAMP1, RAMP2, RAMP2-AS1, RAN, RANBP1, RANBP10, RANBP17, RANBP2, RANBP3, RANBP3-DT, RANBP6, RANBP9, RANGAP1, RANGRF,
RAP1B, RAP1GAP, RAP1GAP2-AS1, RAP1GDS1, RAP2A, RAP2B, RAP2C, RAP2C-AS1, RAPGEF2, RAPGEF3, RAPGEF5, RAPGEF6, RAPGEFL1, RAPH1, RARA, RARA-AS1, RARB, RARG, RARRES1, RARS2, RASA1, RASA2, RASA3, RASAL2, RASAL2-AS1,
RASAL3, RASD1, RASEF, RASGEF1A, RASGEF1B, RASGRF1, RASGRP1, RASGRP2, RASGRP3, RASIP1, RASL11A, RASL11B, RASSF1, RASSF1-AS1, RASSF10, RASSF3, RASSF3-AS1, RASSF4, RASSF5, RASSF6, RASSF7, RASSF8, RASSF8-AS1, RAVER1, RAVER2,
RAX, RB1-DT, RB1CC1, RBBP4, RBBP5, RBBP6, RBBP7, RBBP8, RBCK1, RBFA, RBFOX2, RBIS, RBKS, RBL2, RBM10, RBM12, RBM12B, RBM12B-AS1, RBM12B-DT, RBM14, RBM14-RBM4, RBM15, RBM15-AS1, RBM17, RBM18,
RBM19, RBM20, RBM22, RBM23, RBM25, RBM26, RBM26-AS1, RBM27, RBM27-POU4F3, RBM28, RBM3, RBM33-DT, RBM34, RBM38, RBM39, RBM4, RBM42, RBM43, RBM45, RBM47, RBM48, RBM4B, RBM5, RBM6, RBM7,
RBM8A, RBMS1, RBMS2, RBMS3, RBMS3-AS3, RBMX, RBMXL1, RBP1, RBP5, RBPJ, RBPMS, RBPMS-AS1, RBSN, RBX1, RC3H1, RC3H1-DT, RC3H2, RCAN1, RCAN2, RCAN2-DT, RCAN3, RCBTB2, RCC1, RCC1L, RCC2,
RCCD1, RCE1, RCHY1, RCL1, RCN1, RCN2, RCN3, RCOR1, RCOR2, RCOR3, RDH10, RDH13, RDH14, RDH5, RDM1, RDUR, RDX, RDXP1, RECQL, RECQL4, RECQL5, REEP2, REEP3, REEP4, REEP5,
REEP6, REL, REL-DT, RELA, RELCH, RELL1, RELL2, RELN, RELT, REM2, REN, REPIN1, REPIN1-AS1, REPS1, RER1, RERE, RERG, RESF1, REST, RET, RETREG2, RETREG3, RETSAT, REV1, REV3L,
REX1BD, REXO1, REXO2, REXO4, REXO5, RF02164, RFC2, RFC4, RFC5, RFESD, RFFL, RFK, RFPL3, RFT1, RFTN1, RFWD3, RFX1, RFX2-AS1, RFX3, RFX4, RFX5, RFX5-AS1, RFX6, RFX7, RFX8,
RFXANK, RGL1, RGL2, RGMB, RGMB-AS1, RGP1, RGS1, RGS10, RGS11, RGS12, RGS13, RGS14, RGS16, RGS19, RGS2, RGS20, RGS3, RGS4, RGS5, RGS6, RGS7, RGS7BP, RGS9, RGS9BP, RHBDD1,
RHBDD2, RHBDD3, RHBDF1, RHBDL1, RHBDL3, RHBG, RHCE, RHEB, RHNO1, RHOA, RHOB, RHOBTB1, RHOBTB2, RHOBTB3, RHOC, RHOF, RHOG, RHOH, RHOQ, RHOT1, RHOT2, RHOV, RHPN1, RHPN1-AS1, RIBC1,
RIC1, RIC8A, RIC8B, RICTOR, RIDA, RIF1, RILP, RILPL2, RIMKLA, RIMKLB, RIMOC1, RIMS1, RIMS2, RIN1, RIN2, RIN3, RING1, RINT1, RIOK1, RIOK2, RIOX1, RIOX2, RIPK1, RIPK2, RIPK4,
RIPOR1, RIPPLY2, RIPPLY3, RIT1, RITA1, RLF, RLIG1, RLIM, RMC1, RMDN1, RMDN2, RMDN3, RMI1, RMI2, RMND1, RMND5A, RMND5B, RMP24, RMP24P1, RMP64, RMRP, RMST, RN7SK, RN7SKP114, RN7SKP16,
RN7SKP175, RN7SKP247, RN7SKP272, RN7SKP48, RN7SL1, RN7SL160P, RN7SL181P, RN7SL2, RN7SL241P, RN7SL244P, RN7SL263P, RN7SL3, RN7SL30P, RN7SL346P, RN7SL35P, RN7SL371P, RN7SL441P, RN7SL519P, RN7SL521P, RN7SL525P, RN7SL559P, RN7SL605P, RN7SL606P, RN7SL629P, RN7SL657P,
RN7SL685P, RN7SL732P, RN7SL774P, RN7SL832P, RN7SL838P, RN7SL862P, RNA5S12, RNA5S17, RNA5S6, RNA5SP122, RNA5SP146, RNA5SP155, RNA5SP174, RNA5SP18, RNA5SP180, RNA5SP194, RNA5SP200, RNA5SP207, RNA5SP21, RNA5SP245, RNA5SP258, RNA5SP259, RNA5SP283, RNA5SP284, RNA5SP33,
RNA5SP34, RNA5SP373, RNA5SP404, RNA5SP433, RNA5SP434, RNA5SP44, RNA5SP492, RNA5SP528, RNA5SP532, RNA5SP85, RNASE11, RNASE4, RNASEH1, RNASEH1-DT, RNASEH2B, RNASEH2C, RNASEK, RNASEK-C17orf49, RNASET2, RND1, RND2, RND3, RNF10, RNF103, RNF103-CHMP3,
RNF11, RNF111, RNF113A, RNF115, RNF121, RNF123, RNF126, RNF13, RNF135, RNF138, RNF139, RNF139-DT, RNF14, RNF141, RNF144A, RNF144B, RNF145, RNF146, RNF150, RNF151, RNF152, RNF157, RNF166, RNF167, RNF170,
RNF175, RNF180, RNF181, RNF182, RNF185, RNF187, RNF19A, RNF19B, RNF2, RNF20, RNF207, RNF208, RNF212, RNF213, RNF213-AS1, RNF214, RNF216, RNF216P1, RNF217, RNF217-AS1, RNF220, RNF222, RNF24, RNF25, RNF31,
RNF32, RNF32-DT, RNF34, RNF38, RNF4, RNF40, RNF41, RNF43, RNF44, RNF5, RNF6, RNF8, RNFT1, RNFT1-DT, RNFT2, RNGTT, RNH1, RNLS, RNMT, RNPC3-DT, RNPEP, RNPEPL1, RNPS1, RNU1-1, RNU1-100P,
RNU1-103P, RNU1-38P, RNU1-5P, RNU1-6P, RNU11, RNU12, RNU2-17P, RNU2-2, RNU2-63P, RNU4-1, RNU4-2, RNU4-40P, RNU4-67P, RNU4-86P, RNU4ATAC, RNU5B-1, RNU5D-1, RNU5E-1, RNU5E-6P, RNU5F-1, RNU5F-2P, RNU6-1, RNU6-1043P, RNU6-1231P, RNU6-1241P,
RNU6-1248P, RNU6-1262P, RNU6-128P, RNU6-145P, RNU6-191P, RNU6-2, RNU6-218P, RNU6-256P, RNU6-29P, RNU6-371P, RNU6-377P, RNU6-384P, RNU6-431P, RNU6-563P, RNU6-601P, RNU6-7, RNU6-724P, RNU6-8, RNU6-806P, RNU6-841P, RNU6-845P, RNU6-881P, RNU6-883P, RNU6-9, RNU6-925P,
RNU6-942P, RNU6-951P, RNU6-987P, RNU6-993P, RNU7-14P, RNU7-182P, RNU7-27P, RNVU1-14, RNVU1-28, RNVU1-2A, RNVU1-3, RNVU1-31, RNVU1-4, RNVU1-6, RNY1, RNY1P11, RNY4, RNY4P19, RNY4P34, RO60, ROBO1, ROBO2, ROBO3, ROCK1, ROCK1P1,
ROCK2, ROGDI, ROM1, ROMO1, ROPN1L, ROR1, ROR2, RORA, RORA-AS1, RORB, RP9, RP9P, RPA2, RPA3, RPAIN, RPAP1, RPAP2, RPAP3, RPF2, RPGRIP1L, RPIA, RPL10, RPL10A, RPL10P15, RPL10P16,
RPL10P17, RPL10P6, RPL11, RPL12, RPL13, RPL13A, RPL13AP19, RPL13P5, RPL14, RPL14P1, RPL15, RPL15P11, RPL17, RPL17-C18orf32, RPL17P39, RPL17P41, RPL18, RPL18A, RPL19, RPL21, RPL21P106, RPL21P122, RPL21P25, RPL21P29, RPL21P92,
RPL22, RPL22L1, RPL22P2, RPL23, RPL23A, RPL23AP11, RPL23AP43, RPL23AP5, RPL23AP61, RPL23AP79, RPL23AP8, RPL23P5, RPL23P7, RPL23P8, RPL24, RPL24P4, RPL26, RPL26L1, RPL26L1-AS1, RPL26P25, RPL27, RPL27A, RPL27P4, RPL28, RPL29,
RPL3, RPL30, RPL30P9, RPL31, RPL31P20, RPL32, RPL32P3, RPL32P6, RPL34, RPL34-DT, RPL34P1, RPL34P5, RPL35, RPL35A, RPL35AP22, RPL36, RPL36A, RPL36A-HNRNPH2, RPL36AL, RPL36P7, RPL37, RPL37A, RPL37A-DT, RPL39, RPL4,
RPL41, RPL5, RPL6, RPL7, RPL7A, RPL7AP47, RPL7AP8, RPL7L1, RPL7P25, RPL8, RPL9, RPLP0, RPLP0P2, RPLP1, RPLP2, RPLP2P4, RPN1, RPN2, RPP25L, RPP30, RPP38-DT, RPP40, RPPH1, RPRD1B, RPRD2,
RPRML, RPS10, RPS10-NUDT3, RPS11, RPS11P5, RPS12, RPS12P15, RPS12P24, RPS12P29, RPS13, RPS13P2, RPS14, RPS15, RPS15A, RPS15P2, RPS16, RPS16P1, RPS17, RPS17P12, RPS18, RPS19, RPS19BP1, RPS19P1, RPS19P5, RPS2,
RPS20, RPS21, RPS21-DT, RPS23, RPS24, RPS25, RPS25P7, RPS26, RPS26P19, RPS27, RPS27A, RPS27AP16, RPS27AP6, RPS27L, RPS28, RPS29, RPS29P20, RPS3, RPS3A, RPS3AP28, RPS4X, RPS4XP15, RPS4XP16, RPS4Y1, RPS5,
RPS6, RPS6KA1, RPS6KA2, RPS6KA4, RPS6KA5, RPS6KA6, RPS6KB1, RPS6KB2, RPS6KC1, RPS6P14, RPS6P25, RPS7, RPS7P10, RPS8, RPS9, RPS9P4, RPSA, RPSAP31, RPSAP47, RPSAP52, RPTOR, RPUSD1, RPUSD3, RPUSD4, RRAGA,
RRAGB, RRAGC, RRAGC-DT, RRAGD, RRAS, RRAS2, RRBP1, RREB1, RRM1, RRM2, RRM2B, RRN3, RRN3P1, RRN3P3, RRP1, RRP12, RRP15, RRP1B, RRP36, RRP7A, RRP8, RRP9, RRS1-DT, RSAD1, RSAD2,
RSBN1, RSBN1L, RSF1, RSL1D1, RSL24D1, RSPH1, RSPH1-DT, RSPH14, RSPH3, RSPH4A, RSPH6A, RSPH9, RSPO2, RSPO3, RSPO4, RSPRY1, RSRC1, RSRC2, RSRP1, RSU1, RTCA, RTEL1-TNFRSF6B, RTF1, RTKN, RTKN2,
RTL10, RTL8A, RTL8B, RTL8C, RTN1, RTN2, RTN4, RTN4IP1, RTN4R, RTN4RL2, RTRAF, RUBCN, RUBCNL, RUFY1, RUFY2, RUFY3, RUMY1, RUNDC1, RUNDC3A, RUNX1T1, RUNX2, RUNX3, RUSC1, RUSC1-AS1, RUSC2,
RUSF1, RUSF1-DT, RUVBL1, RUVBL2, RWDD1, RWDD2A, RWDD2B, RWDD3-DT, RWDD4, RXRA, RXRB, RXRG, RXYLT1, RYK, RYR2, S100A1, S100A10, S100A13, S100A16, S100A2, S100A4, S100PBP, S1PR1, S1PR2, SACK1B,
SACK1F, SACK1G, SACK1H, SACM1L, SAE1, SAFB, SAFB2, SALL1, SALL2, SALL4, SAMD10, SAMD11, SAMD12, SAMD13, SAMD14, SAMD15, SAMD3, SAMD4A, SAMD4B, SAMSN1, SAMSN1-AS1, SAMTOR, SANBR, SAP130, SAP18,
SAP30, SAP30-DT, SAP30BP, SAP30L, SAP30L-AS1, SAR1A, SAR1B, SARAF, SARM1, SARNP, SARS2, SART1, SART3, SASH1, SASS6, SAT1, SAT1-DT, SAT2, SATB1, SATB2, SATB2-AS1, SAV1, SAXO1, SAXO2, SAXO5,
SAXO6, SBDS, SBDSP1, SBF1, SBF2, SBF2-AS1, SBK1, SBNO1, SBNO1-AS1, SBNO2, SC5D, SCAANT1, SCAF1, SCAF11, SCAF4, SCAF8, SCAMP1, SCAMP1-AS1, SCAMP2, SCAMP3, SCAMP4, SCAMP5, SCAND1, SCAND3, SCAP,
SCAPER, SCARA3, SCARB2, SCARF2, SCARNA13, SCARNA16, SCARNA17, SCARNA2, SCAT8, SCCPDH, SCDAL, SCFD1, SCG3, SCG5, SCGB3A2, SCHIP1, SCIRT, SCLT1, SCLY, SCMH1, SCMH1-DT, SCML2, SCN2B, SCN3A, SCN4B,
SCN9A, SCNN1A, SCNN1B, SCNN1G, SCO1, SCO2, SCOC, SCP2, SCPEP1, SCRIB, SCRN2, SCRN3, SCUBE1, SCUBE2, SCUBE3, SCYL1, SCYL3, SDAD1P1, SDAD1P3, SDC1, SDC2, SDC4, SDCBP, SDCBP2, SDCCAG8,
SDE2, SDF2, SDF2L1, SDF4, SDHA, SDHAF2, SDHAP1, SDHAP2, SDHAP3, SDHAP4, SDHB, SDHC, SDHD, SDK1, SDK2, SDR39U1, SDR9C7, SDSL, SEC11A, SEC11C, SEC13, SEC14L1, SEC14L2, SEC16A, SEC1P,
SEC22A, SEC22B, SEC22C, SEC23A, SEC23A-AS1, SEC23B, SEC23IP, SEC24A, SEC24B, SEC24B-AS1, SEC24C, SEC24D, SEC31A, SEC61A1, SEC61A2, SEC61B, SEC61G, SEC61G-DT, SEC62, SEC63, SECISBP2, SEH1L, SEL1L2, SEL1L3, SELE,
SELENBP1, SELENOF, SELENOH, SELENOI, SELENOK, SELENOM, SELENOOLP, SELENOP, SELENOS, SELENOV, SELENOW, SEM1, SEMA3A, SEMA3C, SEMA3E, SEMA3F, SEMA4A, SEMA4B, SEMA4C, SEMA4F, SEMA5A, SEMA6A, SEMA6A-AS2, SEMA6C, SEMA6D,
SEMA7A, SENP1, SENP2, SENP3, SENP6, SENP7, SENP8, SEPHS1, SEPHS2, SEPSECS, SEPTIN1, SEPTIN10, SEPTIN11, SEPTIN2, SEPTIN3, SEPTIN4-AS1, SEPTIN5, SEPTIN6, SEPTIN7, SEPTIN7-DT, SEPTIN7P9, SEPTIN8, SEPTIN9, SEPTIN9-DT, SERBP1,
SERF2, SERGEF, SERHL, SERHL2, SERINC1, SERINC2, SERINC4, SERINC5, SERP1, SERPINB1, SERPINB6, SERPINB8, SERPINB9, SERPINE2, SERPING1, SERPINH1, SERPINI1, SERTAD1, SERTAD2, SERTAD3, SESN1, SESN2, SESTD1, SET, SETBP1,
SETBP1-DT, SETD1A, SETD1B, SETD2, SETD3, SETD4, SETD5, SETD6, SETD9, SETDB1, SETDB2, SEZ6, SEZ6L, SEZ6L2, SF1, SF3A1, SF3A2, SF3A3, SF3B1, SF3B2, SF3B3, SF3B4, SF3B5, SF3B6, SFI1,
SFMBT1, SFMBT2, SFPQ, SFR1, SFRP1, SFRP2, SFRP5, SFSWAP, SFT2D1, SFT2D3, SFTA2, SFTA3, SFTPC, SFXN2, SFXN4, SFXN5, SGCA, SGCB, SGCE, SGCZ, SGF29, SGIP1, SGK1, SGK3, SGMS1,
SGMS2, SGO1, SGO2, SGPL1, SGPP1, SGSH, SGSM2, SGTB, SH2B1, SH2B2, SH2D3C, SH2D4A, SH2D5, SH2D6, SH2D7, SH3BGR, SH3BGRL, SH3BGRL3, SH3BP2, SH3BP4, SH3BP5, SH3BP5-AS1, SH3BP5L, SH3D19, SH3GL2,
SH3GLB1, SH3GLB2, SH3KBP1, SH3PXD2A, SH3PXD2B, SH3RF1, SH3RF2, SH3RF3, SH3TC1, SH3YL1, SHANK1, SHANK2, SHARPIN, SHB, SHBG, SHC1, SHC2, SHC4, SHCBP1, SHD, SHFL, SHH, SHISA2, SHISA3, SHISA4,
SHISA5, SHISA8, SHISA9, SHISAL2A, SHISAL2B, SHKBP1, SHLD1, SHLD2, SHLD3, SHMT2, SHOC2, SHOX2, SHPK, SHPRH, SHROOM1, SHROOM3, SIAE, SIAH1, SIAH2, SIDT1, SIDT2, SIGIRR, SIGLEC17P, SIGLEC8, SIGMAR1,
SIK2, SIK3, SIKE1, SIL1, SIM1, SIM2, SIN3A, SINHCAF, SIPA1, SIPA1L1, SIRAL1, SIRAL2, SIRPA, SIRT1, SIRT2, SIRT3, SIRT4, SIRT5, SIRT6, SIRT7, SIVA1, SIX1, SIX2, SIX4, SIX5,
SIX6, SKA2, SKA3, SKAP1, SKAP2, SKI, SKIC2, SKIC3, SKIC8, SKIDA1, SKIL, SKOR1-AS1, SKP1, SKP2, SLAIN1, SLAIN2, SLBP, SLC10A3, SLC10A7, SLC11A2, SLC12A1, SLC12A2, SLC12A2-DT, SLC12A4, SLC12A5,
SLC12A5-AS1, SLC12A6, SLC12A7, SLC12A8, SLC12A9, SLC12A9-AS1, SLC15A3, SLC15A4, SLC16A1, SLC16A10, SLC16A11, SLC16A12, SLC16A13, SLC16A14, SLC16A2, SLC16A3, SLC16A5, SLC16A6, SLC16A7, SLC16A9, SLC17A5, SLC17A7, SLC18A3, SLC18B1, SLC19A1,
SLC19A2, SLC1A1, SLC1A3, SLC1A4, SLC1A5, SLC1A6, SLC20A1, SLC20A2, SLC22A11, SLC22A15, SLC22A17, SLC22A20P, SLC22A23, SLC22A4, SLC22A5, SLC23A2, SLC24A1, SLC24A3, SLC24A4, SLC25A1, SLC25A10, SLC25A11, SLC25A12, SLC25A14, SLC25A15,
SLC25A16, SLC25A17, SLC25A19, SLC25A20, SLC25A21, SLC25A21-AS1, SLC25A22, SLC25A23, SLC25A24, SLC25A25, SLC25A26, SLC25A28, SLC25A29, SLC25A3, SLC25A32, SLC25A35, SLC25A36, SLC25A37, SLC25A38, SLC25A39, SLC25A4, SLC25A40, SLC25A43, SLC25A44, SLC25A45,
SLC25A48, SLC25A5, SLC25A5-AS1, SLC25A51, SLC25A6, SLC26A1, SLC26A10P, SLC26A11, SLC26A2, SLC26A3, SLC26A4, SLC26A5, SLC26A6, SLC26A8, SLC27A1, SLC27A3, SLC27A4, SLC27A5, SLC27A6, SLC28A2-AS1, SLC29A1, SLC29A2, SLC2A1, SLC2A1-DT, SLC2A11,
SLC2A13, SLC2A14, SLC2A3, SLC2A4, SLC2A4RG, SLC2A8, SLC2A9-AS1, SLC30A1, SLC30A3, SLC30A4, SLC30A5, SLC30A6, SLC30A6-DT, SLC30A7, SLC30A9, SLC31A1, SLC33A1, SLC33A2, SLC35A2, SLC35A3, SLC35A4, SLC35A5, SLC35B1, SLC35B2, SLC35B3
